Organism: Mus musculus
Source: MSigDB 2026.2.Mm, Mammalian Phenotype Ontology

Members (15):
- Abca12 (ATP-binding cassette, sub-family A member 12)
- Angpt2 (angiopoietin 2)
- Chuk (conserved helix-loop-helix ubiquitous kinase)
- Fgf10 (fibroblast growth factor 10)
- Fgfr2 (fibroblast growth factor receptor 2)
- Hr (Hr, lysine demethylase and nuclear receptor corepressor)
- Igf1r (insulin-like growth factor I receptor)
- Krt10 (keratin 10)
- Loricrin (loricrin cornified envelope precursor protein)
- Rapgef2 (Rap guanine nucleotide exchange factor (GEF) 2)
- Rxra (retinoid X receptor alpha)
- Ryr1 (ryanodine receptor 1, skeletal muscle)
- Spen (spen family transcription repressor)
- Traf6 (TNF receptor-associated factor 6)
- Trp63 (transformation related protein 63)

Set: MP_TRANSLUCENT_SKIN
skin that is more transparent to light than normal
Exact source: MP:0001201
